Organism: Schizosaccharomyces pombe
Source: PomBase single-locus phenotype annotations

Genes whose perturbation gives this phenotype (2):
- hhp1 (serine/threonine protein kinase (CK1 family) Hhp1): hhp1-K40R (amino_acid_mutation, Not assayed or wild type, microscopy) PMID:20383139
- hhp2 (serine/threonine protein kinase (CK1 family) Hhp2): hhp2-K41R (amino_acid_mutation, Not assayed or wild type, microscopy) PMID:20383139

Phenotype: normal protein localization to centromere during meiotic prophase II
A cell phenotype in which the localization of a protein to the centromere of a chromosome is normal (i.e. indistinguishable from wild type) during prophase of the second meiotic nuclear division.
Identifier: FYPO:0006532
Synonyms: normal protein localisation to centromere during meiotic prophase II; normal protein localisation to centromere during prophase II; normal protein localization to chromosome, centric region during meiotic prophase II; normal protein localization to chromosome, centromeric region during prophase II
Parent terms: is a abnormal protein localization during meiosis; is a normal protein localization during meiosis; is a abnormal protein localization to centromere during meiotic cell cycle
